Relations of Homo sapiens LIMD1 in curated interaction databases, through Pathway Commons

LIMD1 interacts with ABLIM3 (BioGRID) [PMID 33961781]; ACTB (BioGRID) [PMID 34079125]; ACTR3 (BioGRID) [PMID 34079125]; AGO1 (IntAct) [PMID 28683311]; AGO2 (IntAct/BioGRID) [PMID 28683311, 35831314]; AGO3 (IntAct) [PMID 28683311]; AGO4 (IntAct) [PMID 28683311]; AJUBA (BioGRID) [PMID 33961781]; AMOT (BioGRID) [PMID 34079125]; AP2B1 (BioGRID) [PMID 34079125]; APBA1 (BioGRID) [PMID 33961781]; APP (BioGRID) [PMID 21832049]; ARHGAP31 (IntAct/BioGRID) [PMID 32203420]; AURKA (IntAct/BioGRID) [PMID 26186194, 28514442, 33961781]; BAG2 (BioGRID) [PMID 33961781]; BICD1 (BioGRID) [PMID 28718761]; BICD2 (BioGRID) [PMID 28718761]; BRCA2 (BioGRID) [PMID 27656835]; C1orf105 (IntAct/BioGRID) [PMID 26186194, 28514442]; C9orf78 (BioGRID) [PMID 22863883]; CCNF (BioGRID) [PMID 36114006]; CDPF1 (BioGRID) [PMID 33961781]; CEP135 (BioGRID) [PMID 34079125]; CEP170 (IntAct/BioGRID) [PMID 26638075]; CFTR (IntAct) [PMID 36012204].
LIMD1 interacts with CNTROB (IntAct/BioGRID) [PMID 26638075]; CTNNA1 (BioGRID) [PMID 34079125]; CTNNB1 (BioGRID) [PMID 34079125]; CUL3 (BioGRID) [PMID 35563538]; DDX6 (IntAct/BioGRID) [PMID 28683311, 35831314]; DISC1 (BioGRID) [PMID 33961781]; DSTN (BioGRID) [PMID 22939629]; EGFR (IntAct/BioGRID) [PMID 35384245]; EGLN1 (BioGRID) [PMID 22286099, 26215701]; EGLN2 (BioGRID) [PMID 22286099]; EGLN3 (IntAct/BioGRID) [PMID 22286099, 26972000]; EHD1 (BioGRID) [PMID 22863883]; EIF4E (BioGRID) [PMID 35831314]; ESR2 (BioGRID) [PMID 29509190]; ETV6 (IntAct/BioGRID) [PMID 35140242]; FBXO10 (BioGRID) [PMID 33961781]; FKBP9 (BioGRID) [PMID 22863883]; GOLGA4 (IntAct/BioGRID) [PMID 26186194, 28514442, 33961781]; GSK3A (BioGRID) [PMID 36779422]; GSK3B (BioGRID) [PMID 36779422]; GTF3C4 (BioGRID) [PMID 22863883, 33961781]; HIPK3 (BIND/IntAct/BioGRID/HPRD) [PMID 15231748]; HNRNPL (BioGRID) [PMID 28611215]; HSPA1A (BioGRID) [PMID 33961781]; HSPA1B (BioGRID) [PMID 33961781].
LIMD1 interacts with HSPA7 (BioGRID) [PMID 33961781]; IGBP1 (BioGRID) [PMID 22939629]; KBTBD4 (BioGRID) [PMID 33417871]; KDF1 (BioGRID) [PMID 32239614]; KRT8 (BioGRID) [PMID 34079125]; LATS1 (IntAct/BioGRID) [PMID 20303269, 24255178, 25127217, 34079125]; LATS2 (IntAct/BioGRID) [PMID 20303269, 24255178, 32707033]; LGALS12 (IntAct/BioGRID) [PMID 26186194, 28514442, 33961781]; LMO2 (IntAct/BioGRID) [PMID 28514442, 33961781]; LPXN (IntAct/BioGRID) [PMID 28514442, 33961781]; MAP3K6 (IntAct/BioGRID) [PMID 28514442, 33961781]; NAA40 (BioGRID) [PMID 33916271]; NHLRC2 (BioGRID) [PMID 30397336]; NIN (BioGRID) [PMID 28718761]; NINL (BioGRID) [PMID 28718761]; NPM1 (BioGRID) [PMID 20133701]; NTRK3 (IntAct/BioGRID) [PMID 35384245]; ODF2 (IntAct/BioGRID) [PMID 26638075]; PDLIM7 (IntAct/BioGRID) [PMID 28514442, 33961781]; PEX14 (BioGRID) [PMID 34079125]; PFDN2 (IntAct/BioGRID) [PMID 28514442]; PHAX (BioGRID) [PMID 35271311]; PHYHIP (IntAct/BioGRID) [PMID 26186194, 28514442, 33961781]; PLCG1 (BioGRID) [PMID 22863883]; PLEKHA4 (BioGRID) [PMID 31091453].
LIMD1 interacts with PML (BioGRID) [PMID 20133701]; PPP2R1A (IntAct/BioGRID) [PMID 26496610, 28330616, 33961781]; PPP2R3A (IntAct/BioGRID) [PMID 28514442, 33961781]; PRKN (BioGRID) [PMID 35987950]; PRPH (BioGRID) [PMID 34079125]; PXN (BioGRID) [PMID 34079125]; PYGB (BioGRID) [PMID 22863883]; RARA (BioGRID) [PMID 20133701]; RFPL4B (IntAct/BioGRID) [PMID 26186194, 28514442]; RHOBTB3 (BioGRID) [PMID 26215701]; RNF4 (BioGRID) [PMID 29180619]; RNF43 (BioGRID) [PMID 34702444]; RPP14 (BIND/HPRD) [PMID 11158571]; SLC27A3 (IntAct/BioGRID) [PMID 28514442, 33961781]; SQSTM1 (BioGRID) [PMID 15870274, 34079125]; SSX2IP (IntAct/BioGRID) [PMID 26638075]; STAC (IntAct/BioGRID) [PMID 18654987]; STAU1 (BioGRID) [PMID 36232890]; STIL (IntAct/BioGRID) [PMID 26638075, 34079125]; SYNE3 (BioGRID) [PMID 34079125]; TANC2 (BioGRID) [PMID 33961781]; TEKT3 (IntAct/BioGRID) [PMID 28514442, 33961781]; TEX19 (BioGRID) [PMID 33961781]; TIPARP (BioGRID) [PMID 35439318]; TMPRSS13 (BioGRID) [PMID 33961781].
LIMD1 interacts with TNRC6A (IntAct) [PMID 28683311]; TNRC6C (BioGRID) [PMID 29395067]; TRAF6 (BioGRID) [PMID 17092936]; TRIM35 (IntAct/BioGRID) [PMID 28514442, 33961781]; TRIM67 (BioGRID) [PMID 36215168]; TRIP6 (IntAct/BioGRID) [PMID 26186194, 28514442, 33961781]; TULP3 (BioGRID) [PMID 33187986]; UBA6 (BioGRID) [PMID 22863883]; UBR7 (BioGRID) [PMID 22863883]; VASP (BioGRID) [PMID 34079125]; VCL (BioGRID) [PMID 34079125]; VHL (BioGRID) [PMID 22286099, 26215701]; VIM (BioGRID) [PMID 34079125]; VPS33A (BioGRID) [PMID 29778605]; XPO1 (BioGRID) [PMID 26673895]; YWHAG (IntAct/BioGRID) [PMID 36931259]; YWHAH (IntAct/BioGRID) [PMID 36931259]; ZFYVE1 (IntAct/BioGRID) [PMID 28514442, 33961781]; ZNF576 (IntAct/BioGRID) [PMID 28514442, 33961781]; ZNF843 (IntAct/BioGRID) [PMID 28514442, 33961781]; ZYX (BioGRID) [PMID 34079125].